# focal epilepsy

Organism: Homo sapiens
Source: Harmonizome dataset DISEASES Text-mining Gene-Disease Association Evidence Scores
Set type: disease
Association: gene-disease associations from automated text-mining of biomedical literature
Measurement: association by text-mining

An epilepsy syndrome that is characterised by seizures that are preceded by an isolated disturbance of a cerebral function and arise from an epileptic focus, a small portion of the brain that serves as the irritant driving the epileptic response. (Human Disease Ontology, DOID_2234)

Genes (211):
LGI1, DEPDC5, LGI2, SCN1A, LGI4, SV2A, CHRNB2, TRMT44, SCN1B, LGI3, EMX2, TBC1D24, DCX, CHRNA2, CHRNA4, CARNMT1, C9orf40, ADGRG1, PAFAH1B1, SCN3A, ADAM22, SLC6A13, SMUG1, ROGDI, RELN,
CNTNAP2, GAD2, AKAP6, GABRG2, GBP6, KCNAB1, SCN8A, FLNA, LRFN1, SCN2A, GRIN2A, OSTF1, CLCN2, TSC2, KHDRBS3, CPA6, KCNA1, GRIK5, SLC4A10, EPHA10, SLC6A12, EFHC1, ADAM23, ADAM11, GFAP,
KCNQ2, EPM2AIP1, CHRNA3, CHRNA5, RORB, TRIM71, STXBP1, ADAM28, RBFOX3, CHRNB4, PCDH7, KCNT1, POMC, SLC6A1, PPME1, ABAT, TPT1, ELP4, EFNA4, SCN2B, WNT8B, PIGY, VRK2, GKN1, GAL,
ADGRV1, SRPX2, PVALB, ARHGEF9, TLE4, SLC7A4, ERC1, DTNA, NOVA2, CACNB4, GRM5, GABRA5, ITPA, CPLX2, GRIN1, PCDH19, GRIN2B, ADK, GABRA1, NLGN1, BDNF, EIF2B5, NDUFB11, GLUL, CYP2C19,
GABRD, KCNK6, GRM1, AATF, GALR1, SYN3, GALR2, ABCB1, CACNA1H, PRRT2, TSC1, COPS2, PCDH11Y, MGAM, GRIK4, TUBA1A, TWIST2, PDYN, FOS, ABCC2, HIF3A, GRIA3, TRPM6, PCDH11X, SST,
GPHN, LSR, FKTN, SLC5A8, ARX, CGA, IGBP1, MEA1, CLIP1, SYT1, MECR, SEMA6C, SLC7A11, SLC50A1, SCN9A, CA14, TNNT1, UBIAD1, KCNQ3, CTXN2, ACHE, SEPTIN2, SLC2A1, CA4, KLK8,
SHBG, AQP4, INTS11, LXN, LSS, HTR1A, BOC, COL6A2, NIPBL, VAPA, MRI1, CALB1, ERG, NME1, LGALS3BP, CDKL5, NPY, NEFL, PIDD1, SETD2, WDR20, CAMP, DHX9, S100B, DNAH8,
NHLRC1, CYP1A2, SARS1, ADAM12, KCNJ10, CSF2RA, SLC18A3, SETD1A, AMPH, SDHA, SYN1, ATP1A2, NMT1, CD79A, NPS, FANCL, PRRC2A, FOSB, FBXO17, OPRM1, MAPK14, CNTN2, ASRGL1, ADSL, OR10K2,
PFN2, PROS1, F5, HBG2, NR1H4, MAOB, F3, LMNA, GHRL, CHGA, TRH
